P2.p
Caenorhabditis briggsae, WormBase anatomy annotations

descendent cell of P2, posterior

Identifier: WBbt:0006890
Parent terms: is a post-embryonic cell

Genes expressed here (1):
- Cbr-catp-1 (Protein CBR-CATP-1): WBPaper00029059
